Organism: Homo sapiens
Source: Harmonizome dataset CTD Gene-Chemical Interactions
Set type: chemical
Association: gene-chemical associations by manual literature curation
Measurement: association by literature curation

Genes (19):
- BCL2 (BCL2 apoptosis regulator)
- CASP3 (caspase 3)
- CASP4 (caspase 4)
- CASP7 (caspase 7)
- CASP8 (caspase 8)
- CASP9 (caspase 9)
- GLUL (glutamate-ammonia ligase)
- IL1A (interleukin 1 alpha)
- IL6 (interleukin 6)
- JUN (Jun proto-oncogene, AP-1 transcription factor subunit)
- NEFH (neurofilament heavy chain)
- NEFM (neurofilament medium chain)
- NR1I2 (nuclear receptor subfamily 1 group I member 2)
- PRKCB (protein kinase C beta)
- SLC17A7 (solute carrier family 17 member 7)
- SLC1A2 (solute carrier family 1 member 2)
- SLC1A3 (solute carrier family 1 member 3)
- TNF (tumor necrosis factor)
- VEGFA (vascular endothelial growth factor A)

Gene list: Riluzole
Link: http://ctdbase.org/detail.go?type=chem&acc=D019782
